# Pituitary Female 60-69

Organism: Homo sapiens
Source: Enrichr library GTEx Tissues V8 2023
Set type: genes expressed above or below average in a tissue or tissue sample
Resource: https://gtexportal.org/home/

Up-regulated or higher (100):
- UNC79 (unc-79 subunit of NALCN channel complex)
- GAGE10 (G antigen 10)
- GRM6 (glutamate metabotropic receptor 6)
- TRPC3 (transient receptor potential cation channel subfamily C member 3)
- FSHB (follicle stimulating hormone subunit beta)
- ZNF667 (zinc finger protein 667)
- GNRHR (gonadotropin releasing hormone receptor)
- GHRHR (growth hormone releasing hormone receptor)
- MYO15A (myosin XVA)
- LHB (luteinizing hormone subunit beta)
- KSR2 (kinase suppressor of ras 2)
- PCSK1N (proprotein convertase subtilisin/kexin type 1 inhibitor)
- C2orf15 (chromosome 2 open reading frame 15)
- TAC4 (tachykinin precursor 4)
- ARMCX2 (armadillo repeat containing X-linked 2)
- LRP2BP (LRP2 binding protein)
- GHSR (growth hormone secretagogue receptor)
- CFAP47 (cilia and flagella associated protein 47)
- RIMBP2 (RIMS binding protein 2)
- ZNF10 (zinc finger protein 10)
- ZP1 (zona pellucida glycoprotein 1)
- NNAT (neuronatin)
- NEUROD4 (neuronal differentiation 4)
- TCP11X2 (t-complex 11 family, X-linked 2)
- ARHGAP36 (Rho GTPase activating protein 36)
- VWDE (von Willebrand factor D and EGF domains)
- ARFGAP1 (ARF GTPase activating protein 1)
- CSHL1 (chorionic somatomammotropin hormone like 1)
- CDKN2A (cyclin dependent kinase inhibitor 2A)
- PTPRN (protein tyrosine phosphatase receptor type N)
- TMEM244 (transmembrane protein 244)
- OR13C2 (olfactory receptor family 13 subfamily C member 2)
- CHGB (chromogranin B)
- RPH3AL (rabphilin 3A like (without C2 domains))
- RIIAD1 (regulatory subunit of type II PKA R-subunit domain containing 1)
- ALK (ALK receptor tyrosine kinase)
- RAX (retina and anterior neural fold homeobox)
- NPW (neuropeptide W)
- GJB7 (gap junction protein beta 7)
- FAM163A (family with sequence similarity 163 member A)
- VWA7 (von Willebrand factor A domain containing 7)
- IGSF1 (immunoglobulin superfamily member 1)
- BAIAP3 (BAI1 associated protein 3)
- COL6A6 (collagen type VI alpha 6 chain)
- PCDHB1 (protocadherin beta 1)
- TGFBR3L (transforming growth factor beta receptor 3 like)
- CSH1 (chorionic somatomammotropin hormone 1)
- CGA (glycoprotein hormones, alpha polypeptide)
- BPIFB4 (BPI fold containing family B member 4)
- GNB3 (G protein subunit beta 3)
- HTATSF1 (HIV-1 Tat specific factor 1)
- COL9A2 (collagen type IX alpha 2 chain)
- PROP1 (PROP paired-like homeobox 1)
- C21orf58 (chromosome 21 open reading frame 58)
- VMO1 (vitelline membrane outer layer 1 homolog)
- FFAR4 (free fatty acid receptor 4)
- ASIC4 (acid sensing ion channel subunit family member 4)
- TMEM61 (transmembrane protein 61)
- CDRT4 (CMT1A duplicated region transcript 4)
- QSOX2 (quiescin sulfhydryl oxidase 2)
- CITED1 (Cbp/p300 interacting transactivator with ED-rich tail 1)
- ARC (activity regulated cytoskeleton associated protein)
- TRHR (thyrotropin releasing hormone receptor)
- FOXO6 (forkhead box O6)
- EPCIP (exosomal polycystin 1 interacting protein)
- TCP11X1 (t-complex 11 family, X-linked 1)
- DLK1 (delta like non-canonical Notch ligand 1)
- OR13C5 (olfactory receptor family 13 subfamily C member 5)
- LHX3 (LIM homeobox 3)
- REC8 (REC8 meiotic cohesin complex component)
- ZFR2 (zinc finger RNA binding protein 2)
- SIX6 (SIX homeobox 6)
- DRD2 (dopamine receptor D2)
- SYNGAP1 (synaptic Ras GTPase activating protein 1)
- OR13C9 (olfactory receptor family 13 subfamily C member 9)
- CHD5 (chromodomain helicase DNA binding protein 5)
- C14orf39 (chromosome 14 open reading frame 39)
- CEP126 (centrosomal protein 126)
- GCK (glucokinase)
- CBARP (CACN subunit beta associated regulatory protein)
- GPR50 (G protein-coupled receptor 50)
- SSTR5 (somatostatin receptor 5)
- UBTFL1 (upstream binding transcription factor like 1)
- POU1F1 (POU class 1 homeobox 1)
- VWA5B1 (von Willebrand factor A domain containing 5B1)
- PRL (prolactin)
- INSM1 (INSM transcriptional repressor 1)
- GH1 (growth hormone 1)
- RAX2 (retina and anterior neural fold homeobox 2)
- OTOS (otospiralin)
- CHST8 (carbohydrate sulfotransferase 8)
- CNGA3 (cyclic nucleotide gated channel subunit alpha 3)
- CUL7 (cullin 7)
- RXRG (retinoid X receptor gamma)
- GPR148 (G protein-coupled receptor 148)
- CFC1 (cryptic, EGF-CFC family member 1)
- FBXO16 (F-box protein 16)
- COL22A1 (collagen type XXII alpha 1 chain)
- PHF21B (PHD finger protein 21B)
- COL11A2 (collagen type XI alpha 2 chain)
